# beta-alanyl amine synthase activity

Organism: Drosophila melanogaster
Source: Gene Ontology annotations
Aspect: molecular function
Evidence codes: EXP inferred from experiment; IDA direct assay; IMP mutant phenotype; TAS traceable author statement

Catalysis of the synthesis of beta-alanyl amine conjugate from a precursor biogenic amine, such as dopamine or histamine.

Genes annotated directly (1):
- e (ebony): enables, IDA PMID:12900414; TAS PMID:12957543; IDA PMID:19715698; EXP PMID:25229196; 2 more

Identifier: GO:0003833
Synonyms: N-beta-alanyl dopamine synthetase activity; NBAD transferase activity
Parent terms: is a ligase activity, forming carbon-nitrogen bonds
